Organism: Homo sapiens
Source: GeneSigDB
Tissue: Colon
Study organism: Human
Platform: affy_U133Plus2
Source paper: PMID 19088021, supptable21

Genes (710):
AARS2, AC006978.6, AC024560.2, AC090651.1, AC091167.2, AC106876.2, ACACA, ACBD5, ACBD6, ACVR1B, ADGRG6, AE000661.28, AFG2B, AGR2, AIF1, AK2, AL928654.7, ALKBH2, AMFR, ANKH, ANKHD1, ANKRD23, ANO9, ANP32E, AOC1,
APBB1IP, APIP, APOBEC3G, APOC1, APOL3, APOL6, AQR, AREG, ARIH2, ARK2N, ARLN, ARPP19, ASAH2B, ASPH, ASPHD2, ATP10B, ATP10D, ATP5F1A, ATP5F1E, ATP6V1D, ATP9A, ATXN1, ATXN2, ATXN7, AUTS2,
AXIN2, AZI2, BAG5, BBX, BCL11A, BLOC1S2, BMAL2, BOD1L1, BST2, BTBD7, BTG1, BTG3, BTN3A3, BUB3, C18ORF21, C18orf32, C1QB, C1QC, C1QTNF3, C21orf91, C5orf15, C8orf58, CAB39L, CADPS, CADPS2,
CAMK2N2, CAMKK2, CAPN1, CAPS, CARHSP1, CASP2, CBFA2T2, CBR4, CCDC25, CCDC88C, CCL5, CCL8, CCNO, CCR1, CD109, CD163, CD200, CD274, CD38, CD40, CD53, CD74, CD84, CD8A, CD9,
CDC14B, CDC42EP1, CDC42SE1, CDCA2, CDHR1, CDX2, CEACAM5, CEBPA, CEP126, CEP68, CEP97, CEPT1, CERT1, CFTR, CGN, CHAC2, CHD1L, CHD7, CHD8, CHMP4B, CHMP7, CHN2, CIMAP1B, CITED2, CLCN7,
CLDN3, CMSS1, CNIH1, CNOT7, CNOT9, COBLL1, COPS2, CPNE1, CRIPTO3, CSRP2, CTD-2001E22.2, CTDSP2, CTDSPL2, CTNNB1, CTNNBL1, CTSB, CTTNBP2, CTTNBP2NL, CUL4A, CUX1, CXCL10, CXCL9, CYB5D1, CYP2B6, DAB2,
DAPK2, DCUN1D4, DDAH2, DDB2, DDC, DDX27, DDX60, DEPDC1, DGCR8, DMXL2, DOCK4, DOCK5, DPEP1, DPH1, DRAM1, DUSP18, DUSP4, E2F3, ECI1, EEIG2, EGFR, EGR1, EIF3B, EIF5, EIF5A,
EIF5AL1, EIF5B, ELOVL7, EMC1, EMC3, ENGASE, ENPP3, EPB41L4B, EPDR1, EPG5, EPM2AIP1, EPOR, ERAP1, EREG, ERO1B, ERP27, ESCO1, ETNK1, ETV5, EXOSC9, F12, FABP1, FAM149A, FAM169A, FAM8A1,
FARP1, FAS, FAXDC2, FBXL16, FBXO16, FBXO8, FCGR1A, FER1L4, FERMT1, FGFR4, FIBCD1, FOXD1, FPR3, FRAS1, FUT8, FXN, FXR2, GABRP, GAD1, GALNT11, GALNT6, GATA6, GBP2, GBP5, GCAT,
GFM2, GFPT2, GIMAP5, GMEB2, GNLY, GOSR1, GPATCH2L, GPNMB, GPR157, GPRIN2, GPSM2, GPX2, GRPEL1, GSPT1, GXYLT2, GZMA, GZMH, H2AJ, H2BC8, HAUS1, HDHD2, HENMT1, HEXA, HID1, HIVEP3,
HLA-DMA, HLA-DMB, HLA-DPA1, HLA-DPB1, HLA-DQA2, HLA-DQB1, HLA-DRA, HLA-DRB1, HMGCS2, HNRNPL, HOXC6, HPF1, HPS5, HPSE, HSD11B2, HSD3B7, HSPA4L, HSPH1, HTATIP2, ICAM1, ID1, IDO1, IER3IP1, IFI30, IFI6,
IFIT3, IFIT5, IFNAR1, IFT57, IGF1R, IGF2BP3, IL15, IL18BP, IL22RA1, INTS10, IRAK1BP1, IRAK4, IRF1, IRX3, ISG20, ITCH, ITGAE, ITK, JADE1, JKAMP, JUN, KAT2B, KAT6A, KAT6B, KAZN,
KCNH8, KCNMB4, KDELR3, KDSR, KHDRBS3, KIF3B, KLC1, KLF7, KLHL23, KLHL3, KMT2A, KMT5A, KNL1, KRT20, KRT23, KRT7, LAIR1, LAIR2, LAMB1, LAP3, LAPTM4B, LARS1, LCP2, LGALS8, LINC00324,
LINC00467, LIPA, LIX1L, LMO4, LPIN1, LRATD1, LRRC19, LRRFIP1, LSM5, LTBP1, LTN1, LURAP1L, LY6G6D, LYG1, LYRM2, LYSMD2, MAN2A1, MANBA, MANEA, MCM5, MCUB, ME2, MED11, MED13, MESD,
METTL17, METTL21A, METTL4, MICAL2, MIDEAS, MIR155, MIX23, MLF1, MLH1, MOGAT3, MRPL27, MRPS31, MS4A4A, MS4A6A, MSH3, MTHFD2, MUC12, MUC20, MUC5AC, MUM1, MXRA7, MYRIP, NAA38, NAGK, NARS1,
NAV2, NCBP3, NCK2, NCOA5, NDUFC2, NECTIN1, NES, NF2, NHSL1, NIPAL2, NIPBL, NMI, NNT, NOTCH2NLA, NR1I2, NRDE2, NSD2, NT5DC2, NT5E, NUFIP1, NUP210, NUP88, NXPE4, NXPH4, OAS2,
OCIAD1, OPN3, OSR2, OVOL1, P4HA1, PALM2AKAP2, PANK4, PARP12, PARP2, PATJ, PBK, PBX1, PCCB, PCDHGC5, PCGF2, PCLO, PCM1, PCP4, PDCD4, PDCD6, PDS5B, PEX16, PGAM4, PGM2, PGM3,
PHACTR2, PHF20, PHYKPL, PIGZ, PIK3AP1, PKN3, PLAGL1, PLAGL2, PLCB4, PLEK, PLEKHA5, PLLP, PLXDC1, PLXNB2, PMEPA1, PML, PMS2CL, POFUT3, POLH, POLQ, POLR1B, POLR3D, PPDPF, PPHLN1, PPIB,
PPP1R14D, PPP2R2A, PPP4R3A, PRAP1, PRF1, PRIMPOL, PRLR, PRMT5, PROSER2, PRPF38B, PRR11, PRR15, PRR5L, PRSS23, PSIP1, PSMB9, PSME1, PSME2, PTCH1, PTPRD, PTPRO, PURA, QPRT, RAB27B, RAB32,
RAB5IF, RAB8B, RABEP1, RAI1, RAP2A, RARRES1, RASSF1, RBBP8, RBM6, RBMS2, RBP1, RC3H2, RCHY1, RCOR1, REG4, RELCH, RERE, RETREG1, RIOK3, RNASET2, RNF138, RNF19B, RNF43, RNLS, ROBO3,
RP11-357H14.19, RP11-451M19.3, RP11-59E19.1, RP11-61L23.2, RP4-559A3.7, RPAIN, RPIA, RPL22L1, RPL36AL, RPS19BP1, RPS27L, RPS6, RSF1, RSPH1, RTN4, RUBCNL, RXRA, S100A10, S100PBP, SAMD9L, SAMHD1, SANBR, SAP30, SATB2, SAV1,
SBNO1, SCAF11, SCAF4, SCAMP2, SCAP, SEC22C, SEC63, SECTM1, SEMA5A, SEPSECS, SERPINE2, SETD7, SETDB2, SEZ6L2, SFXN1, SGCB, SGPP2, SH2B3, SH2D4A, SHANK2, SIPA1L3, SKIC3, SLC18B1, SLC20A2, SLC25A13,
SLC25A27, SLC25A4, SLC25A51, SLC26A2, SLC26A3, SLC2A5, SLC35D3, SLC35E1, SLC35E4, SLC38A1, SLC39A10, SLC3A1, SMAD2, SMAD4, SMAD5, SMAP1, SMARCC1, SMARCC2, SMARCE1, SMG5, SMIM20, SND1, SNX1, SNX30, SOCS6,
SOWAHC, SPAG16, SPATA33, SPINK1, SRGAP2, SRGAP2C, SRP72, SRPRB, SRSF11, SRSF6, ST6GALNAC2, STAG1, STAG3L1, STAG3L3, STAT1, STAU1, STIM2, STRN3, STX16, STXBP4, SUGP2, SVIL, SYK, SYNE3, SYTL2,
TAF1B, TAPT1, TATDN3, TBC1D30, TEAD1, TENT5A, TES, TFAP2A, TFCP2L1, TFEB, TFEC, TGFBI, TGFBR2, TGOLN2, THUMPD3, TIAM1, TIFA, TIMM21, TLCD3A, TLR3, TMCC1, TMED10, TMED7, TMEM107, TMEM117,
TMEM176A, TMEM176B, TMEM201, TMEM50B, TMF1, TMPRSS3, TNFRSF11A, TNFSF13B, TNFSF9, TP53TG1, TPBG, TPGS2, TPM4, TRABD2A, TRAF5, TREM1, TREX1, TRGC2, TRIB2, TRIM22, TRIM38, TRIM7, TRMT13, TRNP1, TRPM6,
TSC22D1, TSLIG1, TSPAN31, TSR1, TTC28-AS1, TTI1, TUFT1, TUG1, TULP3, TXNDC9, TXNIP, TXNL1, TYMS, U6, UBA6, UBA7, UBE2L6, UBR7, ULBP2, UQCR10, USP13, USP18, USP37, USP6, VANGL2,
VAV3, VIL1, VRK2, WARS1, WDFY1, WDR54, WDR7, WDR76, WIPI2, WRN, WTAP, WWP1, XAF1, XYLT1, ZBTB10, ZBTB20, ZBTB38, ZBTB7A, ZC3H7B, ZFAND6, ZFP64, ZIC2, ZMYND12, ZNF148, ZNF286A,
ZNF397, ZNF423, ZNF503, ZNF618, ZNF639, ZNF652, ZNF704, ZNF721, ZNF785, ZWILCH

Signature: Colon_Jorissen08_829genes
Supplementary Table 2: The 829 and 192 genes (probesets) consistently changed between MSI and MSS cases across multiple studies of primary CRCs and across primary CRCs and CRC cell lines  respectively.
